# dendritic spine

Organism: Macaca mulatta
Source: Gene Ontology annotations
Aspect: cellular component
Evidence codes: IBA biological aspect of ancestor; IEA electronic annotation; ISS sequence or structural similarity

A small, membranous protrusion from a dendrite that forms a postsynaptic compartment, typically receiving input from a single presynapse. They function as partially isolated biochemical and an electrical compartments. Spine morphology is variable:they can be thin, stubby, mushroom, or branched, with a continuum of intermediate morphologies. They typically terminate in a bulb shape, linked to the dendritic shaft by a restriction. Spine remodeling is though to be involved in synaptic plasticity.

Genes annotated directly (4):
- ARHGAP44 (Rho GTPase activating protein 44): located in, IEA | is active in, IBA
- OPHN1 (oligophrenin 1): located in, IEA | is active in, IBA
- DRD1 (dopamine receptor D1): located in, IEA; ISS
- SRGAP2 (SLIT-ROBO Rho GTPase activating protein 2): located in, IEA | is active in, IBA; IEA

Genes annotated directly: located in, IEA (54):
ABHD17A, ABHD17B, ABR, ADGRB1, ADORA1, ALS2, ANKS1B, APP, BCR, CAMK2A, CD3E, CTTN, CTTNBP2, DGKI, DLG4, DOCK10, FARP1, FBXO2, FMR1, FXR1, GIPC1, GPM6A, GRIK1, GRIK2, GRIK3,
GRIK4, GRIK5, GRIN2A, GRM3, HOMER1, MPP2, MYH10, MYL7, NEURL1, NGFR, NOS1, NR1D1, PALM, PALMD, PDLIM4, PPFIA2, PPP3CA, PRKAR2B, PSD, PTCHD1, PTEN, PTPRO, RGS14, RPH3A, SORCS2,
STRN, SYNDIG1, TENM2, ZNF804A

Genes annotated directly: is active in, IEA (6):
- GPHN (gephyrin)
- GABRA1 (gamma-aminobutyric acid type A receptor subunit alpha1)
- ZDHHC12 (zinc finger DHHC-type palmitoyltransferase 12)
- BLOC1S6 (biogenesis of lysosomal organelles complex 1 subunit 6)
- GABRB3 (gamma-aminobutyric acid type A receptor subunit beta3)
- GABRB2 (gamma-aminobutyric acid type A receptor subunit beta2)

Genes annotated directly: is active in, IBA (17):
KCND3, APBA2, GRIA2, AKAP5, NTRK2, KCND1, GRIA4, KCNN2, TANC2, LZTS1, LZTS3, APBA3, GRIA3, KCNA4, APBA1, GRID1, SHANK2

Genes annotated directly: is active in, IBA | located in, IEA (6):
GRID2, SHANK1, SEZ6, SHANK3, KCND2, FRMPD4

Further genes annotated to more specific terms (12):
- ATP6AP2 (ATPase H+ transporting accessory protein 2)
- CLCN2 (chloride voltage-gated channel 2)
- DAGLA (diacylglycerol lipase alpha)
- GPER1 (G protein-coupled estrogen receptor 1)
- GRIA1 (glutamate ionotropic receptor AMPA type subunit 1)
- ICAM5 (intercellular adhesion molecule 5)
- LRRC4C (leucine rich repeat containing 4C)
- SHISA6 (shisa family member 6)
- SHISA7 (shisa family member 7)
- SHISA8 (shisa family member 8)
- SHISA9 (shisa family member 9)
- TRPV1 (transient receptor potential cation channel subfamily V member 1)

Identifier: GO:0043197
Synonyms: dendrite spine
Parent terms: is a neuron spine; is a postsynapse; part of dendrite
Child terms with annotated genes: dendritic spine membrane (12); dendritic spine head (1)
